# MP0004924 abnormal behavior

Organism: Mus musculus
Source: Enrichr library MGI Mammalian Phenotype Level 3
Set type: genes associated with a phenotype

Genes (2318):
ASPB, Ing1, Hexb, Atg5, Cisd2, Nilac9, Tacr3, Dclk2, Brca1, Sez6, Slc29a1, Slc27a4, DRINKQHCL2, Nlgn4l, Grik4, Prkaa2, Stau1, Nr4a1, Rps6ka5, Bhlhe40, Cx3cr1, Adrb3, Bloc1s6, Cacna2d2, Fmn2,
Ercc3, Shc1, ARRH2, Ghsr, Nilac4, Mgll, Scn5a, TMGC11, Fgf12, Dbt, Slc17a7, Gabrb3, Mtor, Npy, S1pr2, Erbb2, Dcc, Por, Kcnh5, Gba1, Tardbp, Scyl1, Kcna1, Exq1, Nsdhl,
Il10, Chst8, Emo1, RGSC1769, Szv1, CBLL, Kcnj10, hpc, Tasp1, Gabrb2, Il4i1, Mnif1, NUR41, Ksr1, Ffar1, Cltrn, NUR68, Ctnnb1, Mfi7q1, Cosz1, Lipa, Galp, Kcal3, Edaradd, Hmx2,
Agrn, Srr, Mc3r, Nacc1, Etv5, NUR66, Oxtr, Plaur, Kcnq1, RGSC1733, RGSC612, Msi1, NUR50, L4JUS31, Plcb1, RGSC850, Slc12a1, Erbb3, Atn1, DRINKCALA3, Axtofa4, Cyp11b2, NUR49, CRSL, SFP4,
RGSC376, Scn1b, Szs2, Pomgnt1, WHLL, Tlr5, Nf1, Etv4, SKP, Poc1a, Chrna4, Ophn1, PSRT, Vps54, Dloc2, Pcdh15, Chrna3, Tk2, Axtofd1, Adcy5, Slc8a3, Foxg1, Cckbr, Nsila5, Pdpk1,
Ucn2, Hnf4g, GRO47, NICOQ1, Brs3, NUR55, NMF418, Cplaq8, Prkce, Nfkb2, Atp7b, Npepps, Eya3, Chat, Sptbn4, Xrcc5, Pfdn1, Fers, Kifap3, E2f5, Lepr, DNTM, Gabra4, Nrg1, hug,
PADO, Sstr2, Hoxc8, Arcn1, Grn, Dock7, Nr3c2, Ifngr1, Mef2c, Ncdn, Mycbp2, Cocia6, Nherf1, Pax6, Loca1, Psip1, Slc25a12, Ttl, Npy5r, Mog, Jund, Ndrg1, Apba1, Tacc3, eob,
Pank1, RGSC114, Msx1, Cocia7, Camkk1, Marq1, Bahcc1, Abi2, Ccl3, Prokr1, Apbb1, Npas4, RKY, Gab1, Gjb1, Alcp25, Uchl1, Prlhr, Sgsh, Bmp5, Prkcb, Hsd17b2, NUR52, Lrnx9, NMF62,
Slc24a2, Pbw2, Clic5, DDE, Bsbob, Foxa2, Lpar1, Twist2, Foxf2, Mnif2, Crhr1, Acss1, RGSC785, BONA, Fbn2, Kif1b, Atxn7, Pnrc2, NUR56, Tcf15, E2f1, Nlgn1, Ces1d, Trim3, Carf,
Hoxc10, Pmch, Ptgs2, Fus, Gfi1, Abca3, DRINKSAC1, Grin2b, Szt2, Krt71, Atxn1, NUR30, Cacna1c, Rasd1, Cadps2, Nphp3, Irs2, Slc9a1, Myog, Dnajc5, Trpc3, Cplaq9, Slc18a2, Alcw4, Nav2,
Nt5e, RGSC23, Camk4, Kif5a, Atf7, Atp8a2, Mas1, Dlx2, Npas3, Trp73, AI848100, Mbd2, Lore5, Loxhd1, Mobq5, NUR63, Limk1, Dok7, Ap3m2, Celsr3, TMGC7, Slc18a3, Bmal1, NUR37, Rtn4r,
Aars1, Eomes, Pzp2, Cry2, Hpic3, Axtofa7, Marq3, Tmod2, Gria2, Psen1, Szs11, Actre6, Cln8, Bbs2, Tfam, Gcnt4, Lrp2, NUR69, Tshz1, Myoz1, Ctsl, SHTRM, Npy1r, Npr3, Serpina6,
Ocln, Spg7, Tgfb1, Nr5a1, Gnb5, DRINKKCL3, Hrh2, Aaj2, Vacq4, Oca2, Neurod2, Mfeq1, Iac, Ctnna2, Ptch1, DRINKKCL2, Mapk8ip1, Ttpa, Opn4, Tcirg1, Aal, Bh4p, Eac3, Phf21a, Igdcc3,
Col19a1, Trpm8, Mid1, BRO, Gnaq, Desp2, Nos3, Nid1, Pfn1, Tyl, E2f4, Tmc1, Barhl1, Ryk, RGSC190, Lama4, Eif2s1, Tnni3, RGSC159, Nxph3, Rims1, Vax2, Mag, Bis1, Nrtn,
PCDHA, Zfx, Ntf5, ckr, SALR, Krt6b, Kcnq2, Maoa, Noto, Trpv1, Ppargc1b, Nkx1-1, Scn7a, Faim2, Tom1l2, Acads, Dll3, Fxr2, Fbxl21, Hsd11b2, Pak3, Dmbx1, exma, Actre1, El4,
Zic2, Ap8q, Tshz3, St8sia2, Aplnr, Ppm1f, Cocia5, PLAY36, NUR25, Ercc1, Safb, TMTRI, NMF127, Qui, hy1, NICOQ2, Gabra5, Galr2, Gfus, Golga1, Slc37a4, Igf1r, Man2b1, Lypd1, Slc4a3,
RGSC718, Gria4, Slc6a4, Zolw1, Chkb, Mgat5, Esrrb, Lsamp, Ctsb, Igh-J, Espn, PISA, Ss18l1, Ush1c, Rad50, Lama2, Prkcg, DRINKSAC2, Aebp1, Ptpn2, Neto1, Ephb6, Krt5, Rce1, SIMS,
Slc7a8, B4galnt1, Fmod, Gnb1, Aqp1, Htra2, Eam, Pou4f2, RGSC1670, Gabra1, Otop1, Dbp, Pbw1, Cyp17a1, Nilac12, Slitrk1, Kcnv1, Sgce, NUR58, Dll1, Ptprz1, GRO46, Usp18, Npc2, Fabp3,
Lipe, Pdyn, Spta1, Vertcling, Slc7a7, Emo3, Decr1, Neurod4, Tle5, Aaj4, Atf2, Cerk, Dnmt1, Ntrk1, Mylk, Cry1, Lamc1, Cntnap1, Axtofa6, Geot, Tbr1, RGSC639, Pyy, Rfx6, Eila3,
Cplaq11, Drd1, El6, Hcrtr2, Lhfpl5, Crem, Prg4, Inppl1, Syn2, Unc13b, Tacr1, Grin2a, Nfia, Axtofd3, Slc12a7, Nos2, Col10a1, Evc, Neb, NUR29, Kcne1, Ap3b2, Cosz3, Taar1, Ctnnd2,
Sh3kbp1, Usf1, Actre5, Smad3, Mest, Gas1, RGSC1770, TMTRAV, Lgi4, Synj1, Hspe1-rs1, Slc19a2, Grb2, Nos1, Twist1, GRO27, Pdpn, Slc30a4, Nsila4, Anxa4, Lmf1, Nr2f1, Avil, Slc34a1, Tgfb3,
Hand2, PLAY50, Scx, RGSC558, Aldh5a1, Fgf2, Fgf3, Otc, Hspg2, Ppp1r3b, Mapk8ip2, cod, Sumf1, Scn2a, Alcp19, Casp3, Nxf1, Mcoln1, Gla, Psmc1, Axtofa3, Lep, Chrna7, Anxty, Prom1,
Tpgs1, Chrm2, Git1, Slc12a2, GAND, Drd3, RGSC225, NUR23, Krt6a, Tnc, Cox10, Fign, Drd4, Cdkn2a, Ppt2, Eef1a2, Kat2a, Fyn, VNHV1, Lamb2, Snph, Thra, Aff4, Bda, Gjd2,
Adrm1, Pmp22, Ctsa, Fkrp, Slc6a9, Disc1, Gabra3, Mterf2, Braf, Smn1, Cacna2d1, RGSC670, Alms1, Adcyap1r1, Esr2, Nilac8, Vacq3, Alpl, Ccnd1, Pgr, Igbp1, awg, Plxna2, Ptger1, Ncoa1,
Scnn1a, Circp1, Tbce, Gabbr2, Cd63, Cacna1a, Gusb, DRINKCACL23, Ap4q, Pnpla6, Tuba1a, Mop1, Pbwm, Stx1b, Ucp2, Szs10, DRINKSAC3, thd, Atp1b2, Mlca4, Irs4, Snord116, Szs13, Fxr1, DRINKMGCL23,
Chrnb4, Atp2b4, Prox1, Sh3tc2, RGSC386, Mcm2, Fbxo11, Enah, Lbr, Cntn6, Tomt, Adcy6, Dgke, Crhr2, Pdgfra, Szs8, Adra2c, Nilac7, Nfasc, Mnic2, Ehhadh, Kcnj6, Grin2d, Ptpra, Septin5,
NUR13, Adipor1, Gng7, Sigmar1, Sema3a, Frp1, Gcdh, Pla2g6, Slc8a2, Gnas, Ubb, TMSHR, Prex2, Sod1, Dmtf1, WDUP, Itga11, Slc17a5, Ptpn4, Tlr2, Cln3, Mmp14, Dlx6, Szv2, TMGC20,
Bhlhe22, RGSC1002, Dner, Lgi1, PLAY22, SKA12, Idua, Vangl2, Ogt, Ddi2, Mfi5q1, Scn2b, Bbs1, Nrgn, Fgf17, Spred1, Xirp2, RGSC1699, Ryr3, Mmut, Snap25, D9Mgc47e, Start1, Baiap2, Slc23a1,
Cyld, Nfix, Gria1, Ush1g, Aspa, Fev, Polb, Timm23, Loca2, PGTR, Agrp, Chd6, Cln6, Gnasas1, Ca8, Grk5, Tph1, Aggr1, Homer2, Slc7a10, Ngfr, Hbegf, Itga3, SFL, Fgf9,
Prkci, Mdk, Adamts4, PLAY46, exf, Cpt1c, TMGC10, Snrpn, Rdx, Pde1b, NUR19, Whrn, Pfdn5, Prex1, Gpr161, Vim, Gnaz, Ctf1, Ppp1r1b, Jak1, Dst, Cocia4, gnd, Nlgn2, Sox1,
Fzd4, Slc2a9, Npas2, Pcmt1, Aaq1, Nfkb1, Rorb, Nkx2-1, Cacnb1, Npbwr1, Ddo, TMGC43, Atrn, Zfp24, Cacnb4, Mnif3, Zfhx3, Cplaq3, Tcf12, DRINKCALA1, Sbf2, Fgf21, Fezf2, Pkdcc, Stx1a,
Tnfrsf1a, Cliff, Mafg, Lats2, Ntrk2, Mafb, Ankfn1, Nsila7, Tpst1, Adora1, Samd4, Pafah1b1, Pde10a, Prodh, Strbp, Ppp1r14c, NUR40, pogo, VACTQ1, Col1a2, Ctsf, Cplaq12, Fa2h, Faah, Lbx1, Nr4a3,
Gars1, Rear2, Mkks, Atxn2, Ptf1a, Six1, Pomc, Szs12, Dlg4, Pou3f1, Mitf, Cpe, Ap4b1, Gphn, Cntn1, Abl2, Hoxb8, RGSC1556, TMGC61, Cycs, Foxp2, Ret, Mop2, Col1a1, Gjb6,
pma, Apod, Nmur2, Rgs7, Ncor2, NUR31, Slc6a11, Olig2, Htr4, DRINKNACL1, Rnu2-10, Cd86, Trak1, Glra1, Synpo, Large1, Gsx1, Ap2q, Chrm4, RBA, Stat1, Apoc3, Alcw1, NUR16, Jsrp1,
El3, Amph, Scn3a, NUR48, BALN2, TWIT, Vldlr, Etohc1, Jph3, TMGC35, PRTM, Fxn, Cntn5, Lta, SSL, Atoh7, Clrn1, Nilac11, OAR, Flnb, Hmgb1, Cdkn1a, Inpp4a, Rims2, Cntfr,
Arid4a, Ofact, GSFABE19, Fgfrl1, Pde6b, Rai1, Acacb, Uox, Comt, Scn4a, Srf, DRINKQHCL1, Pou4f3, Ppp1r9b, Mfiq3, Napa, Gpr39, Herc1, Mboat4, Phex, Nilac5, Ap5q, Rab6b, Camkk2, Unc79,
Lig4, Khdrbs1, UREHR1, Atp1a2, Adipoq, Grk6, Tanc1, NMF110, Wwtr1, Ap1q, Rgs4, Ghrhr, Tsc2, Syt4, DRINKMGCL22, Cirsr, Elmaz2, Pou3f4, Adgrv1, Hrh3, Nefh, RGSC934, SNTHR2, Il2rb, Igf2bp1,
Prrx1, Slc12a6, Itga7, PLAY24, Pex13, NMF220, Etohc2, NMF88, Mgat2, DRINKNH4CL2, Spint1, Slc12a5, Adcy8, Ccl2, RGSC654, mneu, Homer1, Sv2a, Gfra2, Rnf103, nma, Scn8a, Cftr, Fads2, Frp2,
Grin3b, Ltbp3, Etv1, St14, Syt7, Enpp1, RGSC788, Plod1, Atox1, Nrdc, Cask, Eac2, Brca2, Apoe, Mc2r, Per1, Slc27a5, Egr3, TBOB, Lrncs1, Bhlhe41, Usf2, RD14, B4galt5, PGO,
Neurog1, Ache, Hoxb1, NUR45, Nptx2, Apc, Gpr85, Epha3, Pink1, cla, Wasf1, Actd3, Vdac1, Zic4, Bicc1, DRINKWATER1, Serpini1, Ifng, Dcx, JPL, Efnb2, Slc13a1, DRINKSAC4, Gabrd, MIX,
Prf1, Itch, Alx3, Foxj1, Bw8q1, S100a1, Vps13a, Casp12, Atp1a1, Aaj3, Hgs, Kif2a, Emo2, Fzr1, Cdc73, Peg3, Unc13c, Grm1, Cldn19, Errfi1, Prop1, Cosz2, Gm2a, Msx2, Plec,
Eps8, SAU, VACTQ2, Grid2, NICOQ3, Il18, RGSC1655, Mnic3, Creb1, Atg4b, Unc5c, CPFL7, Ptprd, Ostm1, Chrm3, Trp53, Bsnd, App, Slc31a1, Marq4, Cybb, Erbb4, Lyst, Chrm5, Gsk3b,
Oat, Grxcr1, Ank3, Cartpt, Cacna1s, Lmx1a, Lrp6, NUR34, Hap1, RGSC73, Tnfrsf1b, Prkdc, Aqp4, Gabrg2, Mfiq4, Arsb, Ighmbp2, Mtmr14, Stat5b, H3f3a, Cys1, Chst10, Amdt1, Ubr3, Icam5,
Eno2, Bax, Mlca1, Fzd9, Trim2, Myh10, Lhcgr, Gan, Elda3, Lrig3, Tef, Arid5b, Rap1a, Cyba, Arhgdia, SGH, Phox2b, Gdf15, Gpsm1, TMGC12, Dgcr8, NMF253, Gfap, Astn1, Gsx2,
Smpd1, Hsd17b4, Thrb, Ercc2, Adarb1, NMF172, Myh6, Acsm4, Hfe, Itpr1, Tnf, Fcer1g, Kras, Upp1, Atm, NUR64, Lrp5, Slc2a2, Elk3, Phox2a, Scnn1g, Elovl4, Nek8, Npy4r, Ptges3,
Cdon, Gabbr1, Hcrtr1, Arsa, Afp, Reg2, Fgfr1, MGE, Emd, Hdgf, Hipk2, Plp1, Itgb4, Gpd2, Edn3, Abcb1a, DRINKCACL21, RGSC1798, Kcnc1, Dmd, Dgat2, RGSC1547, cri, NUR62, Glul,
Arhgef9, Rasd2, Htr2c, Nsila6, Cdk5r1, Cldn9, Axin1, Cend1, Cacng2, Cd81, Serpine2, Ctns, Map6, Park7, Lrnx7, Dkk3, Mpzl3, RGSC252, Slc1a3, Pax3, Pax9, Vipr2, NMF63, Aplp2, Fmr1,
Dbnl, Ghrl, Trpc2, Noa, Adre, Ppt1, lz, Rcan1, Crlf1, Marq2, Sftpc, NMF118, Ldb3, Chrm1, Gpr19, Usp14, SKIMP, Hexa, Pdss2, Naq1, Omd, Oprd1, Dmrta1, Ephb2, C1qa,
Akr1b1, Esrrg, DRINKCACL25, Hoxc13, Alcw3, Mapk10, Sptbn2, Sicd1, Myrf, Hdac2, PLAY48, Foxp3, Camk2b, Kif1a, Stub1, Met, Fgf14, Rxrg, Ptprq, Tal2, Mob1a, Mlca2, BALN5, Scn9a, DRINKMGCL25,
Itpr2, Mir145a, Myd88, Adam11, Tyro3, Aggr2, NUR24, Bgn, Egr1, Elnv, Slc4a2, Eac1, TMGC56, Neurl1a, Per2, mt-Atp8, Adora2a, Hyou1, Col2a1, Wfs1, Clock, TMGC32, Ppp3cb, Eya1, Clcn6,
Mir143, DIB2, Srrm4, Cntn2, Gulo, DFB, Actd2, Tmie, Foxb1, Mark2, uns, Mapk6, Lgr5, Ntf3, RGSC901, Hmga2, Pthlh, Meox2, Aqp2, RGSC524, Etan1, Mtm1, Bdnf, Gpr37, Lrp4,
Cxcl14, Cdh8, Ap3d1, Th, Atp2a2, Nkx3-1, Aaj1, Bcl11b, Dctn1, Pitpna, Pex11b, Marcks, Frp3, Snta1, RGSC974, Has2, NUR70, Ube3a, Pts, El5, Chrng, Pbw3, Alx1, Aprt, Lfp2,
Dlgap3, Lrnx8, Eif2ak3, Mreg, Kcnma1, Gdnf, Slc30a5, NMF67, RGSC1543, Socs7, Ndufs4, Rln1, Dgkd, Chd2, Nfatc2, Nsila2, Ryr1, Slc26a4, Mir96, Nhlh2, Vdac3, A4galt, Trip11, Clcn3, Acvr1,
Gnao1, Szs9, Thbs2, Ascl1, Syn1, DRINKKCL4, Aap, Tbx10, Adipor2, Ptpn9, Szv3, Gng3, Nr2e1, Gal, Gmfb, COSA, Pah, Ercc6, Adra1b, Adcy7, RGSC1479, Mc4r, Trp63, Fxyd4, Liph,
Fgfr3, Dao, Kcnip3, Scd1, Kcnab1, Dvl1, Dffa, Calb1, Epm2a, Cstb, Stam, Foxs1, Dock3, Vacq1, Ptpro, Trim54, Rgs2, Relb, SBC, Ppargc1a, Crebbp, Bid, Il6, Caprin1, Tph2,
L1cam, Impa1, Mtnr1a, Htt, Aff1, Clcn1, Dlg3, Pck1, Rgs14, Cdkn1c, Grm5, TMGC44, Atcay, Trdn, Usp53, Slc1a2, Pex2, Calb2, Klf4, Atg4c, Ugt8a, Cmah, Slc6a3, Kat6a, Bsx,
ARRH1, TMGC49, Cdkn1b, Nilac6, Chn2, Kcna2, Ncoa3, Lhx8, Itgb1, Mpz, Imab, Npc1, Hoxa1, GSFABE10, Syt2, Grm3, Dicer1, Chd7, Per3, TMGC55, Loco1, Ahi1, Ptger4, NUR42, Barhl2,
Grid2ip, Arx, NMF242, Akap5, Grhl3, Abcd2, Ap7q, Bbs4, Ass1, Ptgs1, Avpr1b, Ltry, Htr5a, Lrrk2, Epha6, Agtr2, Elda4, Bmpr1a, Cocia14, Tkt, Grik2, Aaas, Gal3st1, Fgf7, NMF206,
Vacq7, Ncam1, P2rx7, Neurod1, Nfkbiz, Jph1, Vegfd, Lactb2, Rarb, Prkab1, Rag1, Mpv17, Pi4k2a, Crtc1, Mapk7, Nlgn3, TMGC9, Phyh, Cocia8, Hras, Asxl2, Abcg1, Snai2, Fto, Penk-rs,
Ntng2, Cocia12, Myh1, Cacna1d, Clcn7, Brd2, Opa1, Ptger2, Ulk2, Glrb, Mir206, Hif1a, Nsila8, tip, TTH, Nkd1, Klk8, Insr, ITA, Chrna1, Rax, Alcdp2, mea, NUR21, Cideb,
NUR44, Vegfa, Nilac3, Colq, Slc6a2, Shh, Adgrb2, Hnf1a, Egr2, Kcnmb4, Ncor1, Col13a1, Stambp, Eif6, Aifm1, Nck1, NMF148, Sftpb, Pitx3, En1, Fbxl3, Cocia11, Sp4, TMCRS, Fcgr2b,
Pcpila2, Musk, Trmt1l, Map2k4, RGSC1152, Twsg1, Socs3, NUR11, Dync1h1, Htr2a, Mc5r, Alcp1, Sgcg, NUR10, Bmi1, Bloc1s4, Atg7, Inhba, SHTM, Dgat1, Xrcc6, Gigyf2, Timp3, Ucn3, Pip5k1c,
Grm8, Kl, Oprk1, Nbn, Nr4a2, SFP1, Dtna, Trpa1, Nilac2, Ptprg, Ddit3, Nsila3, NUR51, Axtofa5, DRINKNACL2, Itm2b, Sez6l, Tpp1, Calca, Apaf1, Plin1, RGSC1497, Kcal2, Chrnb2, Hspb2,
Herc2, NICOQ4, Syne1, Selp, Ptprf, Alprf, NUR27, Kcal1, Slc1a1, Kcnn2, Dbh, Ecla, Ap3q, Prcp, Desp1, Doc2a, Ren1, Pis2, Gpx4, Celsr1, Bcat2, Dlg1, Slc30a7, Otof, Abcg5,
SFP3, Cacna2d3, Axtrb9, Galc, Bak1, RGSC651, Grpr, Npas1, Sephs1, Csnk1d, Mstn, Slc9a6, Ireb2, Och, Catys1, Pcpila3, Islr2, Bcl2l1, Ptrh2, Fabp7, NMF445, Cyp19a1, Adcyap1, Pou2f1, Rbpj,
DRINKMGCL24, GSFABE18, Tfap2a, Scarb2, Alcw2, Hydin, Sele, Sall1, Prlr, Sv2b, Lyz2, Fzd3, Slc6a5, Bmp7, Aire, Tfap2b, Slc45a2, Surf1, Rptor, Bslm4, Gad2, Tor1a, Cspg5, NMF313, Nsila1,
Sobp, Mnic1, Runx1t1, Marq5, Pax5, Ap3b1, Foxd1, Afg3l2, NUR20, Gtf2ird1, Bloc1s5, Vamp8, Grin2c, Hrh1, SEVR, Cyp1a2, Agpat2, Sparc, Prokr2, Hax1, Itprid2, Proc, Gli1, Cacnb3, Gpr50,
Nilac1, Cplx1, Lrnx10, NMF347, Csf1r, Hoxa4, RGSC95, Ap6q, Epha4, Fgf22, NUR67, Helt, NMF356, NUR39, Lore8, Aadat, Kcnh3, Slms1, Hip1, Syngap1, Mmp9, Ppme1, Hpic4, Crhbp, Terc,
Nr3c1, Wnt3a, Selenop, Pawr, Ethe1, Apoa4, Szs6, Glra3, Otx2, Ebf2, Mfn2, Lynx1, Crx, Umod, Tlx3, Unc13a, DRINKKCL1, Actl6b, TMGC50, Pank2, AOL, RGSC513, Gria3, Ptprr, Runx3,
hubb, Dab1, NUR43, Oprl1, Bcl2l2, Csnk2b, Actd1, Apba2, Myo5a, Alcp4, Actg1, Anp32e, Lmx1b, Bclaf1, Dgkb, Emx1, Slc35c1, Gnai2, Cbln1, Pfn2, Ntrk3, Mfiq2, Trpv3, Scn1a, Ntan1,
NUR47, NUR54, TMGC31, Atp7a, Shank1, ECCP, Plppr4, Cryab, Pde11a, Pis1, Aqp3, Lpin1, Mchr1, TMGC58, Gprasp1, Pemt, Cocia10, Suz12, TIMO, Sdc3, Ilf3, Supv3l1, Prkar2b, NUR35, Fez1,
Trpv4, Vmn2r116, Mybl1, Nr1d1, Cidec, Rpl24, Hsd11b1, Dnah5, Ncstn, Vdr, Rear1, Lnpep, Bin1, Neu1, RGSC920, Aga, NUR26, Il5, Nmbr, Crmp1, Sstr1, Myo15a, Grm2, Naglu, Hif1an,
Dbf, Zdhhc8, Tsn, INAD, Gstm1, Grik5, DRINKCACL24, DRINKCACL22, Pla2g4a, Spast, Trpv6, Cplaq10, Bloc1s3, Itpkb, Fig4, Elavl4, Nova1, Lfp3, Eila1, Kcnab2, Adam22, Robo1, Gad1, Tcap, Nqo2,
Adcy1, ODZ3, Cacna1b, Dlx5, Dnmt3a, Amp2, Nedd4l, Ryr2, Scp2, Prkn, P23-ST1, Klf7, Tbx15, Ric8a, Tns1, Pbx1, Grm7, Ilk, NUR38, Hcn1, Cat4, Map2, Nr1h2, Gabpb1, Dysf,
Agtpbp1, Pax7, Als2, Mprf, Gnal, Lrp8, Adra1d, Slc17a6, Sirt1, Pcca, Chrnb3, RGSC1015, Wt, Lclat1, SLPL, Hprt1, G6pc1, Dach1, Casr, Itga8, Satb1, FMT, Kcnk2, Sall4, Cldn11,
Rac3, Psmg1, Araf, B3gat1, RGSC318, Fech, Acadvl, Chst3, RGSC786, PLAY41, Gdi1, Cnr1, Pjvk, Fbxo45, Hdac4, RGSC852, Chn1, Plcb4, Stim2, Atxn3, Pcsk1n, NUR60, Folh1, Rasgrf1, NUR15,
shmy, Eila2, Ntsr1, Asl, MNTM, BY367451, Nbea, Mfiq5, Slitrk5, Mycn, Piga, Vgf, SFP2, Hmox1, RGSC1771, Msra, Rab3a, Atrx, Ndn, M154ASP, Ins2, Mfe5q1, Fos, Chrna5, Cavin1,
DRINKKCL5, Kcnk3, Ehmt2, NUR9, Cdh23, NUR59, Prkacb, Bbc3, Pten, Tbx1, Actd4, Hells, Eac4, Mapt, Ikbkg, Kcna4, Myo6, Lfp1, Cocia9, Cebpd, Hspa4, Slc32a1, Nectin1, Zmpste24, Efna3,
Fah, Mapk3, Grm4, Bmp4, Pou4f1, Bckdk, Hcn2, Igf2r, Cdk4, Kmt2a, Stk36, Cnga3, Bace1, Ppp1r9a, Gaa, Plat, Lore2, Efnb3, Noxo1, Etohr, Adgrl1, Rrodp2, nv, Ndst3, Vcp,
Vac14, NMF370, Cdkn2c, Sctr, Ate1, Tac1, Npy2r, Idc, Cacna1g, Slc17a8, Prss12, Grin1, Slc2a1, Rrodp1, Camk2a, DRINKMGCL21, Gabra2, Lgals8, Ltn1, Fbn1, NUR22, Nlk, B3galt2, Ncf1, Prx,
Plcl1, Dlg5, Spen, Ckmt1, Etohc3, NUR33, Ccr5, Syt1, Sox2, Aff2, Sim1, En2, Il2, Gpr6, Nrp2, Tne1, Gtpbp2, NMF391, Kalrn, Ltbp4, Numb, Golm1, Mfiq1, Adm, Basp1,
Eac5, Ubr1, Nipbl, Rora, Szs7, Celf4, Dlst, Chrd, Drgx, TFV1, Psap, Siafq1, Sirt6, Mapk1, Axtofa2, Loco2, RGSC1243, Trpc5, Tnks, Rad23b, Sod2, RSND, Cyb5r4, NMF419, Zfp423,
Cckar, Slc2a3, Alcdp1, Gamt, Pex7, Chrne, Nsila9, LAMB, Atp1a3, Myl1, Nkx6-2, Dnm3os, NUR53, B4galt2, Emx2, Col5a2, Pura, Lore4, Sox10, Mbp, RGSC796, Cyp11a1, Kdm5a, TMMCH, Dnm1l,
Myf5, Szs5, Map1b, Bis4, Ptpn1, Nkx6-1, Disso1, Mbd1, BALN4, Hmx3, DRINKNH4CL1, Otx1, TSHT, TMGC8, Myg1, Trim32, Ano1, Kit, Prnp, OSTES, Tgm1, Rps6ka3, Sh2d3c, Htr7, Mmp24,
NUR8, Cplx2, Oprm1, GSFWBE5, HKP, Agtr1a, Cav1, Vacq6, Nrcam, Acp2, Diablo, Cocia13, Lamc2, Abl1, TMGC41, Hoxa2, Myo7a, Dnase1l1, Csnk1e, Kcnq3, GRO50, Elmaz1, Tyrp1, Ids, NUR65,
Klf9, Pik3ca, Snca, D9Mgc46e, Tyrobp, Nr2f6, Abca12, Gnai1, Ska1, Glb1, Phlpp1, TMGC62, Add2, Dloc1, Eac6, Ppp1r15b, Elf3, Myc, Circp2, NUR36, Foxi1, Hdc, Lrpap1, Fasn, Fas, B3gnt2,
Canx, Axtofa1, Stat3, Klc1, Dhcr7, Start2, HLB130, Vacq5, Mecp2, Lore1, Fosb, DIB1, Htr1a, Lrrc4, NUR46, Foxe3, Avpr2, Maob, Ctsd, Stat5a, Cnp, Zic5, Dbn1, Amdt2, Slc4a10,
DRINKCALA2, Pak5, PLAY57, Akt1, Acan, Atp2b2, Actre2, Adam23, Sall3, Nrep, Cd3e, Cyp2e1, Wnt1, TMGC30, Amp1, Avpr1a, Fshr, Mlca5, Asic1, Efhc1, FSQ, Fzd5, Cux1, Npr2, Nfe2l2,
TMGC57, Cebpa, Cyp7a1, Col4a3, Dnaja3, Magel2, Tshr, Qki, St13, RGSC469, Gk, Nell1, Slc6a1, Pax1, Ccr2, Nhlh1, C5ar2, COMPAS, Sil1, Tmem176b, Pcpila1, BALN3, Ankrd26, Gna11, Cit,
Alcp3, Glis2, NUR61, Hdis, Otog, Pkd2l2, Actb, Reln, Nox3, NUR28, Clip2, H2-Ab1, Hmbs, DRINKSAC5, Pcnt, Trim72, Top2b, Nsila10, Mtmr2, Mcoln3, NMF65, Axtofd4, Pttg1, Htr1b, Depmq1,
Pnoc, Klhl1, Abcd1, S100a10, Bw19, Vamp1, Nipal3, Gli2, Abca5, Gja1, Szs1, Lorp1, Fgfr2, Abca2, Gls, Zic1, Trh, Smad4, Nilac10, NUR57, RGSC1747, Kiss1r, Pou2f2, Slms2, Dscam,
Timp2, Cacna1e, Lhx6, Ehmt1, Ccr10, Ntsr2, GRO48, Drd2, Cth, Esr1, Nr1i2, Jag1, Pak6, Eif4ebp2, Tlr4, Tamalin, Kcnc2, Dnajc3, Htr6, Neurog2, Cd1d1, Ppp3r1, GSFABE025, TMGC28, Eif2ak4,
Lmna, Hoxb2, Clps, SZT1, Hbtq, Ube4b, Gcnt2, Hoxd10, Brsk1, Myh4, Hpic2, M4.8.4DJBA, Scg5, Fkbp8, NMF111, Frzb
